Relations of Homo sapiens KAT5 in curated interaction databases, through Pathway Commons

KAT5 interacts with A2M (IntAct) [PMID 32814053]; AARSD1 (IntAct) [PMID 25036637]; ABAT (BIND) [PMID 15383276]; ACAP1 (IntAct) [PMID 32814053]; ACOT13 (IntAct) [PMID 32814053]; ACTA1 (BioGRID) [PMID 14966270]; ACTB (IntAct/BioGRID/HPRD) [PMID 10966108, 12963728, 14966270, 20946988, 27153538]; ACTG1 (BioGRID) [PMID 20946988]; ACTG2 (BioGRID) [PMID 20946988]; ACTL6A (IntAct/BioGRID/HPRD) [PMID 10966108, 11839798, 12963728, 14966270, 15647280, 16230350 and 2 more]; ACTR5 (HPRD) [PMID 16230350]; ACTR6 (IntAct/HPRD) [PMID 15647280, 16230350, 24463511]; ACTR8 (HPRD) [PMID 16230350]; ADPRH (BIND) [PMID 15383276]; ADSS2 (BIND) [PMID 15383276]; AGO2 (BioGRID) [PMID 26822153]; AKT1S1 (BIND) [PMID 15829968]; ALAS2 (BIND) [PMID 15383276]; ALOX12 (HPRD) [PMID 15474031]; ALPL (BIND) [PMID 15383276]; ALX1 (IntAct/BioGRID) [PMID 32296183]; ANGPTL4 (BioGRID) [PMID 22573825]; ANKHD1 (IntAct) [PMID 32814053]; ANP32E (IntAct) [PMID 24463511]; ANTKMT (IntAct/BioGRID/HPRD) [PMID 16169070].
KAT5 interacts with APBB1 (IntAct/BioGRID/HPRD) [PMID 11441186, 14699153, 15044485, 15331662, 16223726, 17368826 and 3 more]; APLP1 (BioGRID) [PMID 14699153]; APLP2 (BioGRID) [PMID 14699153]; APOA1 (BIND) [PMID 15829968]; APP (IntAct/BioGRID/HPRD) [PMID 12032152, 14699153, 15044485, 15331662, 16223726, 21832049 and 1 more]; AR (IntAct/DIP/BioGRID/HPRD) [PMID 10364196, 11591700, 11994312]; ARHGEF9 (IntAct) [PMID 32814053]; ARIH2 (IntAct/BioGRID/HPRD) [PMID 16169070]; ARL6IP4 (IntAct) [PMID 32814053]; ASB1 (IntAct) [PMID 32814053]; ATF2 (BioGRID) [PMID 18397884]; ATF3 (BioGRID) [PMID 25865756]; ATM (BIND/BioGRID/HPRD) [PMID 15829968, 16141325, 19783983, 21704408]; ATXN1 (IntAct/HPRD) [PMID 17110330, 32814053]; AURKB (IntAct/DIP) [PMID 26829474]; AXIN1 (BioGRID) [PMID 19731416]; BAAT (IntAct) [PMID 32814053]; BACH2 (IntAct/BioGRID) [PMID 32296183]; BAGE (IntAct) [PMID 32814053]; BARD1 (BIND/IntAct/BioGRID/HPRD) [PMID 15383276]; BAX (BIND) [PMID 15829968]; BBC3 (BIND) [PMID 15829968]; BCCIP (BIND) [PMID 15829968]; BCL3 (BIND/BioGRID/HPRD) [PMID 10362352, 15829968]; BDNF (IntAct) [PMID 32814053].
KAT5 interacts with BIRC2 (BIND) [PMID 15829968]; BIRC3 (BIND) [PMID 15829968]; BLVRB (BIND) [PMID 15829968]; BLZF1 (IntAct/BioGRID) [PMID 32296183]; BMI1 (BioGRID/HPRD) [PMID 16169070, 27295567]; BRCA1 (BioGRID) [PMID 25184681]; BRD1 (BioGRID) [PMID 31753913, 33961781]; BRD4 (BioGRID) [PMID 32416067]; BRD8 (IntAct/BioGRID/HPRD) [PMID 12963728, 14966270, 15647280, 16230350, 20946988, 24463511 and 5 more]; BRPF3 (BioGRID) [PMID 31753913]; BTRC (BIND) [PMID 15829968]; C16orf87 (IntAct) [PMID 32814053]; C1orf131 (IntAct/BioGRID) [PMID 32296183]; C1orf174 (IntAct/BioGRID/HPRD) [PMID 16169070]; CAVIN1 (IntAct/BioGRID) [PMID 32296183]; CBS (IntAct) [PMID 32814053]; CBX8 (IntAct/BioGRID/HPRD) [PMID 16169070, 22094252]; CCAR2 (BioGRID) [PMID 24126058]; CCDC106 (IntAct/BioGRID/HPRD) [PMID 16169070]; CCDC125 (IntAct/BioGRID) [PMID 32296183]; CCDC136 (IntAct/BioGRID) [PMID 25416956, 32296183]; CCDC34 (IntAct) [PMID 32814053]; CCDC47 (IntAct) [PMID 32814053]; CCDC8 (BioGRID) [PMID 22084066]; CCDC90B (IntAct) [PMID 32814053].
KAT5 interacts with CCNB1 (HPRD) [PMID 12468530]; CCND1 (BIND) [PMID 15829968]; CCT7 (IntAct/BioGRID/HPRD) [PMID 16169070]; CD209 (BIND) [PMID 15829968]; CD82 (BIND) [PMID 15829968]; CDC42 (IntAct/BioGRID/HPRD) [PMID 16169070]; CDC42EP5 (BIND) [PMID 15829968]; CDK1 (BIND/BioGRID/HPRD) [PMID 12468530, 15829968]; CDK5RAP2 (IntAct/BioGRID/HPRD) [PMID 16169070]; CDKN2A (BioGRID) [PMID 16705183]; CEBPA (BioGRID) [PMID 18239623]; CENPV (IntAct) [PMID 32814053]; CEP126 (IntAct/HPRD) [PMID 15383276]; CEP164 (IntAct) [PMID 22863007]; CEP70 (IntAct/BioGRID) [PMID 30886144, 32296183]; CEP76 (IntAct) [PMID 32814053]; CHCHD3 (IntAct) [PMID 32814053]; CHEK1 (IntAct) [PMID 22863007]; CIB1 (IntAct) [PMID 32814053]; CNOT3 (BIND) [PMID 15829968]; CPN1 (IntAct) [PMID 32814053]; CREB1 (BioGRID/HPRD) [PMID 10720489]; CREBBP (BIND/BioGRID/HPRD) [PMID 16001085]; CRELD1 (IntAct/BioGRID/HPRD) [PMID 16169070]; CSTF2 (IntAct/BioGRID/HPRD) [PMID 16169070].
KAT5 interacts with CSTF3 (BIND) [PMID 15829968]; CTSD (BIND) [PMID 15829968]; CTSO (IntAct) [PMID 32814053]; CUL3 (BioGRID) [PMID 18397884]; CYTH2 (BIND) [PMID 15829968]; DCAF6 (BioGRID) [PMID 36688959]; DDB2 (BIND) [PMID 15829968]; DDX39A (BioGRID) [PMID 32393512]; DEXI (IntAct) [PMID 32814053]; DLEU1 (IntAct/BioGRID/HPRD) [PMID 16169070]; DLG2 (BIND) [PMID 15829968]; DMAP1 (IntAct/BioGRID/HPRD) [PMID 12963728, 14966270, 15647280, 16230350, 20946988, 24463511 and 4 more]; DMRTB1 (BioGRID) [PMID 34133714]; DMWD (IntAct) [PMID 32814053]; DNAAF6 (IntAct/BioGRID) [PMID 25416956, 32296183]; DNM2 (IntAct) [PMID 32814053]; DNMT1 (BioGRID) [PMID 21045206, 29268763]; DNPH1 (IntAct) [PMID 32814053]; DNTTIP2 (BioGRID) [PMID 21668587]; DPP9 (BIND) [PMID 15829968]; DRD1 (IntAct) [PMID 32814053]; DUSP23 (IntAct/BioGRID) [PMID 21900206]; E2F1 (BioGRID/HPRD) [PMID 15121871, 17255939]; E2F4 (IntAct/BioGRID/HPRD) [PMID 17255939, 32296183]; E2F5 (HPRD) [PMID 17255939].
KAT5 interacts with EDNRA (BioGRID/HPRD) [PMID 11262386]; EFNA1 (IntAct/BioGRID/HPRD) [PMID 16169070]; EGR2 (BIND) [PMID 15829968]; EHD1 (BIND) [PMID 15829968]; EIF2S2 (IntAct) [PMID 32814053]; EIF3E (IntAct) [PMID 32814053]; ELF4 (IntAct/BioGRID) [PMID 35140242]; EP300 (BIND/BioGRID/HPRD) [PMID 16001085, 33051058]; EP400 (IntAct/BioGRID/HPRD) [PMID 11509179, 12963728, 14966270, 15647280, 16230350, 17704809 and 10 more]; EPC1 (IntAct/BioGRID/HPRD) [PMID 12963728, 14966270, 15647280, 16230350, 20946988, 24463511 and 7 more]; EPC2 (IntAct/BioGRID/HPRD) [PMID 14966270, 15647280, 20946988, 24463511, 26186194, 27153538 and 2 more]; EPSTI1 (IntAct) [PMID 32814053]; ERCC1 (BIND) [PMID 15829968]; ERCC2 (BIND) [PMID 15829968]; ESR1 (IntAct/DIP/BioGRID/HPRD) [PMID 11591700, 16260778, 17418098, 22081016, 31527615]; ESR2 (BioGRID) [PMID 11591700]; ETV6 (BioGRID/HPRD) [PMID 12737628]; EWSR1 (IntAct/DIP) [PMID 18509338]; FAM135B (IntAct/BioGRID/HPRD) [PMID 16169070]; FAM161A (IntAct/BioGRID) [PMID 32296183]; FANCD2 (BioGRID) [PMID 18263878]; FAS (BIND) [PMID 15829968]; FCHO1 (IntAct/BioGRID) [PMID 32296183]; FGF4 (BIND) [PMID 15829968]; FHL2 (BioGRID) [PMID 33961781].
KAT5 interacts with FKBPL (IntAct) [PMID 25036637]; FLI1 (BIND) [PMID 15829968]; FLRT1 (BIND) [PMID 15829968]; FOSB (BIND) [PMID 15829968]; FOSL1 (BIND) [PMID 15829968]; FOXO6 (IntAct/BioGRID) [PMID 25609649]; FOXP3 (IntAct/DIP/BioGRID) [PMID 17360565, 19996091]; FOXP4 (IntAct) [PMID 32814053]; FOXR1 (IntAct/BioGRID) [PMID 25609649, 26186194, 28514442, 33961781]; FOXR2 (IntAct/BioGRID) [PMID 26186194, 28514442, 33961781]; FRMD6 (IntAct) [PMID 32814053]; FSCN2 (IntAct) [PMID 32814053]; FUS (IntAct/DIP) [PMID 18509338]; FUT3 (BIND) [PMID 15829968]; FZD8 (BIND) [PMID 15829968]; GABPB1 (IntAct) [PMID 32814053]; GADD45G (BIND/IntAct/BioGRID/HPRD) [PMID 15383276]; GAL (BIND) [PMID 15829968]; GAPDH (BIND/IntAct/BioGRID/HPRD) [PMID 15383276, 32814053]; GDF15 (BIND) [PMID 15829968]; GEMIN7 (IntAct/BioGRID/HPRD) [PMID 16169070]; GET4 (IntAct/BioGRID/HPRD) [PMID 16169070]; GGT1 (IntAct) [PMID 32814053]; GIGYF1 (IntAct/BioGRID) [PMID 32296183]; GIPC1 (BIND) [PMID 15829968].
KAT5 interacts with GKAP1 (IntAct/BioGRID) [PMID 32296183]; GMCL1 (IntAct/BioGRID) [PMID 25416956, 27107012, 32296183]; GMCL2 (IntAct/BioGRID) [PMID 25416956]; GNA14 (IntAct) [PMID 32814053]; GNB5 (IntAct) [PMID 32814053]; GOLGA2 (IntAct/BioGRID) [PMID 25416956]; GPAA1 (IntAct) [PMID 32814053]; GPATCH2L (IntAct) [PMID 32814053]; GPI (BIND) [PMID 15829968]; GPR156 (IntAct/BioGRID) [PMID 28514442, 33961781]; GRID1 (BIND) [PMID 15829968]; GSTO1 (IntAct/BioGRID) [PMID 16169070]; GSTP1 (BIND) [PMID 15829968]; GTF2E2 (IntAct/BioGRID) [PMID 32296183]; GTF2H1 (BIND) [PMID 15829968]; GTSE1 (BioGRID) [PMID 34133714]; H2AC20 (HPRD) [PMID 10096020]; H2AC4 (BioGRID) [PMID 27153538]; H2AC8 (BioGRID) [PMID 27153538]; H2AX (IntAct/BioGRID) [PMID 18406329, 20224553, 23777805]; H2AZ1 (IntAct/BioGRID) [PMID 22467210, 24463511, 27153538, 28242625, 33961781, 35271311]; H2BC1 (IntAct/BioGRID) [PMID 26186194, 28514442, 33961781]; H2BC10 (IntAct/BioGRID) [PMID 24463511, 33961781]; H2BC26 (BioGRID) [PMID 33961781]; H2BC3 (BioGRID) [PMID 27153538].
KAT5 interacts with H2BC4 (IntAct/BioGRID) [PMID 24463511, 33961781]; H2BC6 (IntAct/BioGRID) [PMID 24463511, 33961781]; H2BC7 (IntAct/BioGRID) [PMID 24463511, 33961781]; H2BC8 (IntAct/BioGRID) [PMID 24463511, 33961781]; H3-3A (BioGRID/HPRD) [PMID 10096020, 10966108]; H3-3B (BioGRID/HPRD) [PMID 10096020, 10966108]; H3-4 (BioGRID) [PMID 19783983]; H3C1 (BioGRID) [PMID 20351180, 29760279]; H3C10 (BioGRID) [PMID 20351180, 29760279]; H3C11 (BioGRID) [PMID 20351180, 29760279]; H3C12 (BioGRID) [PMID 20351180, 29760279]; H3C13 (BioGRID) [PMID 21668587, 22081016]; H3C14 (BioGRID) [PMID 21668587, 22081016]; H3C15 (BioGRID) [PMID 21668587, 22081016]; H3C2 (BioGRID) [PMID 20351180, 29760279]; H3C3 (BioGRID) [PMID 20351180, 29760279]; H3C4 (BioGRID) [PMID 20351180, 29760279]; H3C6 (BioGRID) [PMID 20351180, 29760279]; H3C7 (BioGRID) [PMID 20351180, 29760279]; H3C8 (BioGRID) [PMID 20351180, 29760279]; H4C1 (IntAct/BioGRID) [PMID 10966108, 15005629, 16287840, 16844118, 19783983, 20351180 and 8 more]; H4C11 (IntAct/BioGRID) [PMID 10966108, 15005629, 16287840, 16844118, 19783983, 20351180 and 8 more]; H4C12 (IntAct/BioGRID) [PMID 10966108, 15005629, 16287840, 16844118, 19783983, 20351180 and 8 more]; H4C13 (IntAct/BioGRID) [PMID 10966108, 15005629, 16287840, 16844118, 19783983, 20351180 and 8 more]; H4C14 (IntAct/BioGRID) [PMID 10966108, 15005629, 16287840, 16844118, 19783983, 20351180 and 8 more].
KAT5 interacts with H4C15 (IntAct/BioGRID) [PMID 10966108, 15005629, 16287840, 16844118, 19783983, 20351180 and 8 more]; H4C16 (IntAct/BioGRID) [PMID 10966108, 15005629, 16287840, 16844118, 19783983, 20351180 and 8 more]; H4C2 (IntAct/BioGRID) [PMID 10966108, 15005629, 16287840, 16844118, 19783983, 20351180 and 8 more]; H4C3 (IntAct/BioGRID) [PMID 10966108, 15005629, 16287840, 16844118, 19783983, 20351180 and 8 more]; H4C4 (IntAct/BioGRID) [PMID 10966108, 15005629, 16287840, 16844118, 19783983, 20351180 and 8 more]; H4C5 (IntAct/BioGRID) [PMID 10966108, 15005629, 16287840, 16844118, 19783983, 20351180 and 8 more]; H4C6 (IntAct/BioGRID) [PMID 10966108, 15005629, 16287840, 16844118, 19783983, 20351180 and 8 more]; H4C8 (IntAct/BioGRID) [PMID 10966108, 15005629, 16287840, 16844118, 19783983, 20351180 and 8 more]; H4C9 (IntAct/BioGRID) [PMID 10966108, 15005629, 16287840, 16844118, 19783983, 20351180 and 8 more]; HABP4 (BioGRID/HPRD) [PMID 16455055]; HAP1 (BioGRID/HPRD) [PMID 15383276]; HAX1 (IntAct) [PMID 32814053]; HBB (BIND) [PMID 15829968]; HBE1 (BIND) [PMID 15829968]; HDAC1 (DIP/BioGRID/HPRD) [PMID 11994312, 18003922, 21045206]; HDAC3 (BioGRID/HPRD) [PMID 17255939, 25301942]; HDAC6 (BioGRID) [PMID 24302573]; HDAC7 (BioGRID/HPRD) [PMID 12551922]; HDGF (BioGRID) [PMID 20946988]; HIF1A (BioGRID) [PMID 27320910]; HINT1 (BioGRID) [PMID 16835243]; HMBOX1 (IntAct/BioGRID) [PMID 25416956, 32296183]; HNF4A (IntAct/BioGRID) [PMID 35140242]; HNRNPF (IntAct) [PMID 32814053]; HNRNPH3 (IntAct/BioGRID/HPRD) [PMID 16169070].
KAT5 interacts with HOOK1 (BioGRID) [PMID 34133714]; HOXB13 (IntAct) [PMID 32814053]; HOXC4 (IntAct) [PMID 32814053]; HPSE2 (BIND) [PMID 15829968]; HSF1 (BioGRID) [PMID 35906200]; HSF2 (IntAct) [PMID 32814053]; HSF2BP (IntAct/BioGRID) [PMID 32296183]; HSP90AA1 (IntAct/BioGRID) [PMID 22939624, 32814053]; HSP90AB1 (IntAct) [PMID 22939624]; HSPA1A (HPRD) [PMID 12963728]; HSPA1B (HPRD) [PMID 12963728]; HTT (IntAct) [PMID 32814053]; ICAM1 (BIND) [PMID 15829968]; ID2 (IntAct) [PMID 32814053]; ID3 (IntAct/BioGRID) [PMID 32296183]; IER2 (BIND) [PMID 15829968]; IFT20 (IntAct/BioGRID) [PMID 32296183]; IFT43 (IntAct) [PMID 32814053]; IGBP1 (IntAct) [PMID 32814053]; IGF2 (BIND) [PMID 15829968]; IGF2-AS (BIND) [PMID 15829968]; IGFBP3 (IntAct) [PMID 32814053]; IK (IntAct/BioGRID/HPRD) [PMID 16169070]; IKZF1 (IntAct) [PMID 30886144]; IKZF3 (IntAct/BioGRID) [PMID 25416956, 32296183].
KAT5 interacts with IL11 (BIND) [PMID 15829968]; IL1A (BioGRID) [PMID 31953354]; IL1B (BioGRID) [PMID 31953354]; IL3RA (IntAct) [PMID 32814053]; IL4R (BioGRID) [PMID 10486269]; IL9R (BioGRID/HPRD) [PMID 10486269]; ING3 (IntAct/BioGRID/HPRD) [PMID 12963728, 14966270, 15647280, 16230350, 16387653, 20946988 and 7 more]; ING5 (BioGRID) [PMID 33961781]; INO80B (HPRD) [PMID 16230350]; INO80C (HPRD) [PMID 16230350]; INO80E (HPRD) [PMID 16230350]; INSR (BIND) [PMID 15829968]; IPO9 (IntAct) [PMID 24463511]; JADE1 (BioGRID) [PMID 15502158]; JAZF1 (BioGRID) [PMID 31281901, 33961781]; JMJD1C (BIND) [PMID 15829968]; JUNB (BIND) [PMID 15829968]; JUND (BIND) [PMID 15829968]; KCNJ14 (BIND) [PMID 15829968]; KCTD17 (IntAct) [PMID 32814053]; KCTD7 (IntAct/BioGRID) [PMID 32296183]; KDM2B (BioGRID) [PMID 31218831]; KIF24 (BioGRID) [PMID 34133714]; KLF12 (IntAct) [PMID 32814053]; KLF4 (BioGRID) [PMID 17827213].
KAT5 interacts with KLF6 (IntAct/BioGRID) [PMID 35140242]; KLF8 (IntAct/BioGRID) [PMID 35140242]; KLK3 (BIND) [PMID 15829968]; KPNA1 (BioGRID) [PMID 33961781]; KPNA3 (IntAct/BioGRID) [PMID 32296183]; KPNA4 (IntAct/BioGRID) [PMID 32296183]; KPNA5 (IntAct/BioGRID) [PMID 32296183]; KPNA6 (IntAct/BioGRID) [PMID 32296183]; KRBOX4 (IntAct) [PMID 32814053]; KRT40 (IntAct/BioGRID) [PMID 25416956]; KRTAP10-3 (BioGRID) [PMID 25416956]; KRTAP10-9 (IntAct/BioGRID) [PMID 25416956]; KRTAP3-1 (IntAct) [PMID 32814053]; LARP4 (BioGRID) [PMID 34133714]; LBX1 (HPRD) [PMID 17255939]; LDHA (BioGRID) [PMID 20946988]; LENG1 (BIND) [PMID 15829968]; LENG8 (BIND) [PMID 15829968]; LENG9 (BIND) [PMID 15829968]; LHX5 (IntAct) [PMID 32814053]; LIG1 (BIND) [PMID 15829968]; LIPT1 (IntAct) [PMID 32814053]; LMNA (IntAct/BioGRID/HPRD) [PMID 16169070]; LMNB2 (BIND) [PMID 15829968]; LMO1 (BIND) [PMID 15829968].
KAT5 interacts with LONRF1 (IntAct/BioGRID) [PMID 25416956]; LRIF1 (BIND/IntAct/BioGRID) [PMID 15383276]; LRP1 (BioGRID/HPRD) [PMID 12888553]; LRP8 (IntAct) [PMID 32814053]; LRRC42 (IntAct/BioGRID) [PMID 26186194, 28514442, 33961781]; LTBP2 (BioGRID) [PMID 33961781]; LUM (IntAct) [PMID 32814053]; LZTS1 (IntAct/BioGRID) [PMID 32296183]; LZTS2 (IntAct/BioGRID) [PMID 25416956, 32296183]; MACIR (IntAct) [PMID 32814053]; MAD2L1BP (IntAct/BioGRID/HPRD) [PMID 16169070]; MAGEH1 (IntAct) [PMID 32814053]; MAP3K1 (BioGRID) [PMID 16469706]; MAP3K9 (IntAct) [PMID 32814053]; MAPK11 (IntAct) [PMID 32814053]; MAPRE1 (BioGRID) [PMID 23001180]; MAX (DIP/BioGRID) [PMID 18003922, 20946988, 29028833, 33961781]; MBTD1 (IntAct/BioGRID) [PMID 26186194, 27153538, 28514442, 33594072, 33961781, 35705031]; MCC (IntAct/BioGRID) [PMID 32296183]; MCPH1 (BioGRID) [PMID 29150431]; MDFI (IntAct/BioGRID) [PMID 25416956]; MDM2 (BioGRID/HPRD) [PMID 11927554, 18264029, 18499675, 19150978]; MEAF6 (IntAct/BioGRID/HPRD) [PMID 12963728, 14966270, 15647280, 16230350, 26186194, 27153538 and 2 more]; MECP2 (IntAct) [PMID 32814053]; MED19 (IntAct) [PMID 32814053].
KAT5 interacts with MED23 (IntAct/BioGRID) [PMID 25281560]; MED4 (IntAct) [PMID 21293490]; MEN1 (BIND) [PMID 15829968]; MEOX2 (IntAct/BioGRID) [PMID 25416956]; MFN1 (BioGRID) [PMID 28669827]; MINDY3 (BIND) [PMID 15829968]; MKI67 (BIND) [PMID 15829968]; MLF2 (IntAct) [PMID 25036637]; MLXIPL (BioGRID) [PMID 34461288]; MMP1 (BIND) [PMID 15829968]; MNDA (IntAct) [PMID 32814053]; MORF4L1 (IntAct/BioGRID/HPRD) [PMID 12963728, 14966270, 15647280, 16230350, 17573780, 20332121 and 5 more]; MORF4L2 (IntAct/BioGRID/HPRD) [PMID 12963728, 15647280, 16230350, 17573780, 20332121, 24463511 and 3 more]; MRE11 (BioGRID) [PMID 20070254]; MRGBP (IntAct/BioGRID/HPRD) [PMID 12963728, 15647280, 16230350, 17573780, 18218781, 24463511 and 4 more]; MRPL23 (BIND) [PMID 15829968]; MRPL43 (IntAct) [PMID 32814053]; MTUS2 (IntAct/BioGRID) [PMID 17704809, 25416956, 31515488, 32296183]; MXI1 (BIND) [PMID 15829968]; MYADM (BIND) [PMID 15829968]; MYB (BioGRID) [PMID 22110127]; MYC (IntAct/BioGRID/HPRD) [PMID 12776177, 18003922, 20946988, 30415952, 34650217, 35140242 and 1 more]; MYCL (IntAct/BioGRID) [PMID 28514442, 33961781]; MYCN (IntAct/DIP) [PMID 18003922]; MYOD1 (BioGRID) [PMID 21936881].
KAT5 interacts with NAP1L5 (IntAct/BioGRID/HPRD) [PMID 16169070]; NBN (BioGRID) [PMID 20070254]; NCAM1 (BIND) [PMID 15829968]; NCOA4 (BIND) [PMID 15829968]; NDUFA3 (BIND) [PMID 15829968]; NDUFA4L2 (IntAct/BioGRID/HPRD) [PMID 16169070]; NDUFA5 (IntAct) [PMID 32814053]; NDUFV1 (IntAct) [PMID 32814053]; NDUFV2 (IntAct/BioGRID/HPRD) [PMID 16169070]; NFKB1 (BIND/BioGRID/HPRD) [PMID 15829968]; NFKB2 (BIND) [PMID 15829968]; NFRKB (HPRD) [PMID 16230350]; NINL (IntAct/BioGRID) [PMID 25416956]; NMI (BioGRID) [PMID 17406968]; NOC3L (BIND) [PMID 15829968]; NOD2 (IntAct/BioGRID) [PMID 21699783]; NOTCH1 (BioGRID) [PMID 17368826, 17636029]; NR1D2 (BioGRID) [PMID 17996965]; NR2F6 (BIND) [PMID 15829968]; NR3C1 (BioGRID) [PMID 11591700]; NSD2 (BioGRID) [PMID 26822153]; NUP98 (BIND) [PMID 15829968]; OAZ1 (BIND) [PMID 15829968]; OCIAD1 (IntAct/BioGRID) [PMID 30021884]; ODC1 (IntAct/BioGRID) [PMID 25416956, 32296183].
KAT5 interacts with OGFOD2 (IntAct/BioGRID/HPRD) [PMID 16169070]; OGT (BioGRID) [PMID 34650217]; OXA1L (IntAct) [PMID 32814053]; PC (BIND) [PMID 15829968]; PCM1 (BioGRID) [PMID 34133714]; PCNA (BioGRID) [PMID 21045206]; PDCD2 (IntAct) [PMID 32814053]; PDCD5 (IntAct/BioGRID/HPRD) [PMID 16169070, 19308289]; PDCD6 (HPRD) [PMID 16169070]; PELO (IntAct) [PMID 32814053]; PFKP (BIND/BioGRID) [PMID 15829968, 29677490]; PHC2 (IntAct/BioGRID) [PMID 25416956]; PIAS3 (IntAct/HPRD) [PMID 16169070, 32814053]; PICK1 (IntAct/BioGRID) [PMID 32296183]; PIK3AP1 (BIND) [PMID 15829968]; PIN1 (BIND) [PMID 15829968]; PIP4P1 (IntAct) [PMID 32814053]; PITX2 (HPRD) [PMID 12464179]; PLA2G4A (BioGRID/HPRD) [PMID 11416127, 26303530]; PLAC1 (IntAct/BioGRID) [PMID 26186194, 28514442, 33961781]; PLAGL2 (BioGRID) [PMID 17551969]; PLB1 (IntAct) [PMID 32814053]; PLEKHA4 (IntAct/BioGRID/HPRD) [PMID 16169070]; PLEKHB1 (BIND) [PMID 15829968]; PML (BioGRID) [PMID 19150978].
KAT5 interacts with PNKP (BIND) [PMID 15829968]; PNP (IntAct) [PMID 32814053]; POLE2 (IntAct/BioGRID/HPRD) [PMID 16169070]; POLI (IntAct) [PMID 32814053]; POLR3F (IntAct/BioGRID/HPRD) [PMID 16169070]; PPARG (BioGRID) [PMID 11877444, 18096664]; PPP1CA (BioGRID) [PMID 26714015]; PPP1R16A (IntAct/BioGRID) [PMID 32296183]; PRCP (BIND) [PMID 15829968]; PRDM6 (IntAct/BioGRID) [PMID 32296183]; PRKCE (BioGRID) [PMID 17851107]; PRKDC (IntAct/BioGRID) [PMID 16603769, 24463511]; PROS1 (IntAct) [PMID 32814053]; PROSER2 (IntAct/BioGRID) [PMID 32296183, 33961781]; PSIP1 (BioGRID) [PMID 9865721]; PSMC4 (BIND) [PMID 15829968]; PTGES3 (BioGRID) [PMID 33961781]; PTGES3L-AARSD1 (IntAct) [PMID 25036637]; PTPN4 (IntAct/BioGRID/HPRD) [PMID 16169070]; PTPRS (IntAct/BioGRID/HPRD) [PMID 16169070]; PYGM (BIND) [PMID 15829968]; QPCTL (BIND) [PMID 15829968]; RABL6 (IntAct) [PMID 32814053]; RAD50 (BioGRID) [PMID 20070254]; RAMP2 (HPRD) [PMID 16230350].
KAT5 interacts with RASGRP2 (BIND) [PMID 15829968]; RB1 (BioGRID) [PMID 16501607]; RBL1 (BIND) [PMID 15829968]; RBPJ (BioGRID) [PMID 17636029]; RBPMS (BioGRID) [PMID 34133714]; RCC1L (IntAct) [PMID 32814053]; RCHY1 (BioGRID) [PMID 14701804, 18263878]; RECQL4 (BioGRID) [PMID 29229926]; RELA (BIND/BioGRID) [PMID 15829968, 22249179]; RET (BIND/BioGRID) [PMID 15829968, 34133714]; RFLNB (IntAct/BioGRID/HPRD) [PMID 16169070]; RGL2 (IntAct/BioGRID/HPRD) [PMID 16169070]; RHOBTB1 (IntAct) [PMID 32814053]; RIMS3 (IntAct) [PMID 32814053]; RIOX1 (BioGRID) [PMID 17308053]; RMND1 (IntAct) [PMID 32814053]; RNF114 (IntAct) [PMID 32814053]; RNF150 (IntAct) [PMID 32814053]; RORA (HPRD) [PMID 17110330]; RPL11 (IntAct) [PMID 32814053]; RPL30 (BioGRID) [PMID 22939629]; RPL35A (IntAct) [PMID 32814053]; RPS9 (BIND) [PMID 15829968]; RRM1 (BIND/IntAct/BioGRID) [PMID 15829968, 20159953, 26186194, 28514442, 33961781]; RRM2 (BioGRID) [PMID 20159953].
KAT5 interacts with RUVBL1 (BIND/IntAct/DIP/BioGRID/HPRD) [PMID 10966108, 12963728, 14966270, 15647280, 15829968, 16230350 and 6 more]; RUVBL2 (IntAct/BioGRID/HPRD) [PMID 10966108, 12963728, 14966270, 15647280, 16230350, 17704809 and 5 more]; SARS2 (BIND) [PMID 15829968]; SAT1 (IntAct/BioGRID/HPRD) [PMID 16169070]; SCFD1 (BioGRID) [PMID 19176879]; SCRN2 (IntAct/BioGRID) [PMID 32296183]; SDHC (IntAct) [PMID 32814053]; SENP6 (BioGRID) [PMID 17704809]; SEPTIN6 (IntAct) [PMID 32814053]; SERTAD2 (IntAct/BioGRID) [PMID 32296183]; SET (IntAct) [PMID 32814053]; SF1 (BIND) [PMID 15829968]; SHISA6 (IntAct/BioGRID) [PMID 32296183]; SIAH2 (BioGRID) [PMID 23044042]; SIGLEC12 (BIND) [PMID 15829968]; SIRT1 (BioGRID) [PMID 19895790, 20100829, 22586264]; SLC1A2 (BIND) [PMID 15829968]; SLC3A2 (BIND) [PMID 15829968]; SLC6A5 (BIND) [PMID 15829968]; SLTM (BioGRID) [PMID 33961781]; SMARCA2 (HPRD) [PMID 17255939]; SMARCA4 (HPRD) [PMID 17255939]; SMARCC1 (HPRD) [PMID 17255939]; SNAPIN (IntAct/BioGRID/HPRD) [PMID 16169070]; SNRPA (BIND) [PMID 15829968].
KAT5 interacts with SNRPD2 (BIND/IntAct/BioGRID/HPRD) [PMID 15829968, 16169070]; SNW1 (IntAct) [PMID 32814053]; SNX10 (IntAct) [PMID 32814053]; SNX33 (IntAct) [PMID 32814053]; SORL1 (IntAct) [PMID 32814053]; SOX10 (IntAct) [PMID 32814053]; SOX5 (IntAct/BioGRID) [PMID 25416956]; SP1 (DIP) [PMID 18003922]; SPATA2 (IntAct/BioGRID) [PMID 32296183]; SPI1 (BIND) [PMID 15829968]; SPRED1 (IntAct) [PMID 32814053]; SPTBN4 (BIND) [PMID 15829968]; SQSTM1 (BioGRID) [PMID 31857589]; SRCAP (IntAct/BioGRID/HPRD) [PMID 14966270, 15647280, 16230350, 24463511]; SRF (BioGRID) [PMID 15591049]; SRSF2 (IntAct/BioGRID) [PMID 21157427]; SSRP1 (IntAct) [PMID 24463511]; SSX2IP (IntAct/BioGRID) [PMID 25416956]; STARD3 (HPRD) [PMID 16189514]; STAT3 (BioGRID/HPRD) [PMID 12551922, 17255939]; STIM1 (IntAct) [PMID 32814053]; STMN3 (IntAct/BioGRID) [PMID 32296183]; STRN3 (IntAct) [PMID 32814053]; STX11 (IntAct/BioGRID) [PMID 25416956, 32296183]; SUMO1 (BioGRID) [PMID 17704809].
KAT5 interacts with SUPT16H (IntAct) [PMID 24463511]; SYCE1 (IntAct/BioGRID) [PMID 32296183]; SYN1 (IntAct/BioGRID/HPRD) [PMID 16169070]; SYNGR3 (IntAct) [PMID 32814053]; SYT8 (BIND) [PMID 15829968]; TAF15 (IntAct/DIP) [PMID 18509338]; TASOR2 (BIND) [PMID 15829968]; TAX1BP1 (IntAct/BioGRID) [PMID 32296183]; TBC1D17 (BIND) [PMID 15829968]; TBX5 (BioGRID) [PMID 15591049]; TBXA2R (BIND) [PMID 15829968]; TCF4 (IntAct) [PMID 32814053]; TCF7L2 (BIND) [PMID 15829968]; TCN1 (BIND) [PMID 15829968]; TELO2 (IntAct) [PMID 16169070]; TFAP2B (IntAct) [PMID 32814053]; TFIP11 (IntAct/BioGRID) [PMID 32296183, 34133714]; TFPT (BIND) [PMID 15829968]; TGFB1 (BIND) [PMID 15829968]; TK1 (IntAct) [PMID 32814053]; TM9SF3 (BIND) [PMID 15829968]; TMCC2 (IntAct/BioGRID) [PMID 25416956]; TMEM176B (IntAct) [PMID 32814053]; TMEM41B (BIND) [PMID 15829968]; TMEM54 (IntAct) [PMID 32814053].
KAT5 interacts with TMT1A (IntAct) [PMID 32814053]; TNK2 (BioGRID) [PMID 22586264]; TNNT1 (IntAct/BioGRID) [PMID 21900206]; TOR1A (IntAct) [PMID 32814053]; TP53 (IntAct/BioGRID/HPRD) [PMID 15310756, 16601686, 17189186, 17704809, 18280244, 18485870 and 2 more]; TP73 (BioGRID) [PMID 18499675]; TRIB3 (IntAct/BioGRID/HPRD) [PMID 16169070]; TRIM23 (IntAct/BioGRID) [PMID 25416956]; TRIM27 (IntAct/BioGRID) [PMID 25416956]; TRIM29 (BioGRID) [PMID 21463657]; TRIM33 (BioGRID) [PMID 35906200]; TRIM37 (IntAct/BioGRID) [PMID 25416956]; TRIM5 (BIND) [PMID 15829968]; TRIM54 (IntAct) [PMID 30886144]; TRIM6 (BIND) [PMID 15829968]; TRIM68 (BioGRID) [PMID 18451177]; TRMT6 (IntAct) [PMID 32814053]; TROAP (HPRD) [PMID 16230350]; TRRAP (IntAct/BioGRID/HPRD) [PMID 10966108, 12963728, 14966270, 15647280, 16230350, 16387653 and 8 more]; TSEN34 (BIND) [PMID 15829968]; TSNAX (IntAct) [PMID 32814053]; TSPAN32 (BIND) [PMID 15829968]; TTYH1 (BIND) [PMID 15829968]; TUFT1 (IntAct/BioGRID) [PMID 25416956]; TWIST1 (IntAct) [PMID 24525235].
KAT5 interacts with UBASH3B (IntAct/BioGRID) [PMID 32296183]; UBE2D2 (IntAct) [PMID 32814053]; UBE2I (BioGRID) [PMID 17704809]; UBTF (BioGRID) [PMID 15016909, 21668587]; UCKL1 (IntAct/BioGRID) [PMID 26186194, 28514442, 33961781]; UHRF1 (BioGRID) [PMID 19800870, 21045206, 23677994, 29268763, 34558642, 35951156]; UHRF2 (BioGRID) [PMID 27743347]; UPRT (IntAct/BioGRID) [PMID 32296183]; USP38 (IntAct) [PMID 32814053]; USP7 (BioGRID) [PMID 21045206, 23775119, 25865756, 32440780, 34558642]; UVRAG (BIND) [PMID 15829968]; VAMP3 (IntAct) [PMID 32814053]; VHL (BioGRID) [PMID 22071692]; VIM (BIND) [PMID 15829968]; VNN2 (IntAct) [PMID 32814053]; VPS72 (IntAct/BioGRID/HPRD) [PMID 15647280, 16230350, 20946988, 24463511, 26186194, 27153538 and 3 more]; VRK1 (IntAct) [PMID 33076429]; WEE1 (BIND) [PMID 15829968]; WWOX (IntAct) [PMID 32814053]; XAB2 (BIND) [PMID 15829968]; XRCC5 (IntAct) [PMID 24463511]; YEATS4 (IntAct/BioGRID/HPRD) [PMID 12963728, 14966270, 15647280, 16230350, 24463511, 26186194 and 5 more]; YIF1A (HPRD) [PMID 12963728]; YJU2 (IntAct/BioGRID) [PMID 32296183]; YWHAG (BioGRID) [PMID 16223726].
KAT5 interacts with YY1 (IntAct/BioGRID) [PMID 35140242]; ZBTB1 (IntAct/BioGRID) [PMID 32296183]; ZBTB14 (IntAct/BioGRID) [PMID 25416956]; ZBTB2 (IntAct/BioGRID) [PMID 32296183]; ZBTB33 (BioGRID) [PMID 25288747]; ZBTB49 (BioGRID) [PMID 25245946]; ZBTB5 (BioGRID) [PMID 33051058]; ZBTB7B (BioGRID) [PMID 23609452]; ZBTB8A (IntAct/BioGRID) [PMID 21988832, 25416956]; ZC2HC1C (IntAct/BioGRID) [PMID 32296183, 32814053]; ZEB1 (BioGRID/HPRD) [PMID 11275565]; ZFYVE21 (IntAct) [PMID 32814053]; ZKSCAN8 (IntAct) [PMID 32814053]; ZMYM3 (IntAct) [PMID 32814053]; ZNF24 (IntAct/BioGRID/HPRD) [PMID 16169070]; ZNF302 (BIND) [PMID 15829968]; ZNF346 (IntAct) [PMID 32814053]; ZNF417 (IntAct/BioGRID) [PMID 32296183]; ZNF444 (IntAct) [PMID 32814053]; ZNF511 (IntAct/BioGRID) [PMID 32296183]; ZNF513 (IntAct/BioGRID) [PMID 25416956]; ZNF526 (IntAct/BioGRID) [PMID 32296183]; ZNF610 (BIND) [PMID 15829968]; ZNF613 (BIND) [PMID 15829968]; ZNF668 (BioGRID) [PMID 23777805].
KAT5 interacts with ZNF692 (IntAct/BioGRID) [PMID 32296183]; ZNF880 (BIND) [PMID 15829968]; ZNHIT1 (IntAct/HPRD) [PMID 15647280, 16230350, 24463511]; ZPR1 (BIND) [PMID 15829968]; ZSCAN4 (IntAct/BioGRID) [PMID 32296183]; ZSCAN9 (IntAct) [PMID 32814053].
KAT5 is in a complex with ACTB (IntAct) [PMID 12963728, 14681455, 14966270, 15647280, 27153538]; ACTL6A (IntAct/CORUM) [PMID 10966108, 12963728, 14681455, 14966270, 15647280, 16387653 and 1 more]; APBB1 (CORUM) [PMID 11441186]; APP (CORUM) [PMID 11441186]; BRD8 (IntAct/CORUM) [PMID 12963728, 14681455, 14966270, 15647280, 16387653, 27153538]; DMAP1 (IntAct/CORUM) [PMID 12963728, 14681455, 14966270, 15647280, 16387653, 27153538]; EP400 (IntAct/CORUM) [PMID 12963728, 14681455, 14966270, 15647280, 16387653, 27153538]; EPC1 (IntAct/CORUM) [PMID 12963728, 14681455, 14966270, 15647280, 16387653, 27153538]; EPC2 (IntAct/CORUM) [PMID 12963728, 14681455, 14966270, 15647280, 16387653, 27153538]; HINT1 (CORUM) [PMID 16835243]; ING3 (IntAct/CORUM) [PMID 12963728, 14681455, 14966270, 15647280, 16387653, 27153538]; MBTD1 (IntAct) [PMID 12963728, 14681455, 14966270, 15647280, 27153538]; MEAF6 (IntAct/CORUM) [PMID 12963728, 14681455, 14966270, 15647280, 16387653, 27153538]; MORF4L1 (IntAct/CORUM) [PMID 12963728, 14681455, 14966270, 15647280, 16387653, 27153538]; MORF4L2 (IntAct/CORUM) [PMID 12963728, 14681455, 14966270, 15647280, 27153538]; MRGBP (IntAct/CORUM) [PMID 12963728, 14681455, 14966270, 15647280, 27153538]; RUVBL1 (IntAct/CORUM) [PMID 10966108, 12963728, 14681455, 14966270, 15647280, 16387653 and 1 more]; RUVBL2 (IntAct/CORUM) [PMID 10966108, 12963728, 14681455, 14966270, 15647280, 16387653 and 1 more]; TRRAP (IntAct/CORUM) [PMID 10966108, 12963728, 14681455, 14966270, 15647280, 16387653 and 1 more]; VPS72 (IntAct/CORUM) [PMID 12963728, 14681455, 14966270, 15647280, 27153538]; YEATS4 (IntAct/CORUM) [PMID 12963728, 14681455, 14966270, 15647280, 16387653, 27153538].